Organism: Homo sapiens
Source: Alliance of Genome Resources disease annotations
Evidence codes: IAGP association of genotype and phenotype

Associated genes (1):
- DYNC2I2 (dynein 2 intermediate chain 2): implicated, IAGP

Disease: short-rib thoracic dysplasia 11 with or without polydactyly
An asphyxiating thoracic dystrophy that has material basis in homozygous or compound heterozygous mutation in the WDR34 gene on chromosome 9q34.
Identifier: DOID:0110095
Synonyms: SRTD11
Parent terms: is a asphyxiating thoracic dystrophy; is a autosomal recessive disease
